Organism: Caenorhabditis elegans
Source: WormEnrichr library GO Biological Process AutoRIF Predicted zscore
Set type: genes predicted for the term from their co-expression with genes already linked to it

Genes (200):
aat-5, abcf-2, ace-2, acer-1, acs-11, acs-14, adah-1, adss-1, alh-1, alh-12, alh-4, alh-5, aprt-1, aqp-10, arc-1, asb-2, asg-2, atp-3, atp-4, atp-5, B0228.7, B0272.3, bca-1, bca-2, C05C8.1,
C09G9.1, C16A3.5, C23G10.2, C25H3.17, C25H3.7, C34B4.2, C34C12.8, C47B2.2, cepr-104.2, cex-2, clec-72, cnb-1, cni-1, coa-7, coq-2, cox-15, cps-6, cri-3, crls-1, ctl-1, cts-1, cyc-2.1, cysl-2, cytb-5.2, dbt-1,
dhrs-4, dhs-28, dhs-9, dnj-9, dohh-1, dylt-1, E04F6.6, etfa-1, F01G4.6, F08F8.7, F09E5.3, F10E7.6, F13H10.8, F26A3.4, F28B3.10, F28B3.6, F28C6.8, F32B5.6, F36A2.3, F40A3.6, F41C3.2, F45E1.4, F45E12.5, F45F2.9, F46B6.12,
F46G10.2, F53F4.16, faxc-2, fbp-1, fbxl-1, gcsh-2, gmeb-1, gob-1, gop-3, got-1.2, got-2.2, gpd-2, gtf-2A2, hadb-1, har-1, hlh-11, hpd-1, idh-2, idha-1, idhg-2, immt-1, K02D10.1, K03B4.1, kdp-1, lias-1,
M05D6.5, mak-1, mak-2, mce-1, mef-2, mif-2, mmad-1, mpc-2, mrpl-10, mrpl-13, mrpl-22, mrpl-24, mrpl-37, mrpl-4, mrpl-41, mrpl-48, mrpl-50, mrpl-53, mrpl-54, mrps-11, mrps-12, mrps-14, mrps-21, mrps-33, mrps-5,
natc-2, ncx-2, ndab-2, ndnf-1, ndua-12, ndua-13, ndua-8, ndub-2, ndx-3, nfs-1, nhj-1, nhr-103, nhr-105, nhr-130, nhr-19, nhr-21, nhr-4, nhr-42, nhr-88, nhr-96, nobh-1, pdcd-2, pgk-1, phb-2, pho-4,
pnp-1, ppm-2, prdx-3, prk-1, ptr-8, pyp-1, R04B5.5, R07E3.1, R11F4.1, R144.12, rgl-1, rskn-2, sdha-1, sek-1, sir-2.2, slc-25A10, slc-25A37, slrp-1, snf-3, T01E8.1, T02B11.4, T09A5.5, T12B3.3, T20B3.1, timm-23,
tps-1, tps-2, tric-1B.1, trx-2, ucr-1, ucr-2.1, ucr-2.2, ugt-13, unc-108, W09G3.8, Y106G6H.8, Y15E3A.4, Y22D7AL.10, Y39A1A.20, Y39B6A.34, Y41D4A.7, Y69A2AR.18, Y70G10A.3, Y82E9BR.14, Y82E9BR.3, ZC190.4, ZK673.2, ZK809.8, ztf-17, ztf-27

Gene list: respiratory electron transport chain (GO:0022904)
